Organism: Gallus gallus
Source: Gene Ontology annotations
Aspect: biological process
Evidence codes: IEA electronic annotation

Genes annotated directly (2):
- ABL1 (ABL proto-oncogene 1, non-receptor tyrosine kinase): involved in, IEA
- EPHA4 (EPH receptor A4): involved in, IEA

Further genes annotated to more specific terms (6):
CYFIP1, EGLN1, KIF5B, PDXP, RAPGEF2, ZDHHC17

GO term: regulation of modification of synaptic structure
Any process that modulates the frequency, rate or extent of modification of synaptic structure.
Identifier: GO:1905244
Synonyms: regulation of synapse remodelling
Parent terms: is a regulation of synapse organization
Regulates: regulates modification of synaptic structure
Child terms with annotated genes: regulation of modification of synapse structure, modulating synaptic transmission (2); regulation of modification of postsynaptic structure (4)
